Relations of Homo sapiens JPH3 in curated interaction databases, through Pathway Commons

JPH3 interacts with ABI2 (IntAct) [PMID 32814053]; ABLIM2 (IntAct) [PMID 32814053]; ACTR5 (BioGRID) [PMID 33961781]; AK3 (IntAct) [PMID 32814053]; ALDH1A1 (IntAct) [PMID 32814053]; ANKRD13D (IntAct) [PMID 32814053]; AP2B1 (IntAct) [PMID 32814053]; ARGLU1 (BioGRID) [PMID 33961781]; ASB3 (IntAct) [PMID 32814053]; ASB9 (IntAct) [PMID 32814053]; ATL1 (IntAct) [PMID 32814053]; ATP6V1B2 (IntAct) [PMID 32814053]; BAIAP2 (IntAct) [PMID 32814053]; BAK1 (IntAct) [PMID 32814053]; BCAS2 (IntAct) [PMID 32814053]; BGN (IntAct/BioGRID) [PMID 11145944, 32814053]; BIRC2 (IntAct) [PMID 32814053]; BRD2 (BioGRID) [PMID 33961781]; BRK1 (IntAct) [PMID 32814053]; BTRC (IntAct) [PMID 32814053]; C20orf141 (IntAct) [PMID 32814053]; C6orf141 (IntAct) [PMID 32814053]; C9orf78 (BioGRID) [PMID 33961781]; CACNA1D (BioGRID) [PMID 31461656]; CALM2 (IntAct) [PMID 32814053].
JPH3 interacts with CCDC196 (IntAct) [PMID 32814053]; CCL21 (IntAct) [PMID 32814053]; CCR2 (IntAct/BioGRID) [PMID 28298427]; CD1C (IntAct) [PMID 32814053]; CDC23 (IntAct) [PMID 32814053]; CENPV (IntAct) [PMID 32814053]; CIMAP1D (IntAct) [PMID 32814053]; CKMT1A (IntAct) [PMID 32814053]; CKMT1B (IntAct) [PMID 32814053]; CLPP (IntAct) [PMID 32814053]; CRELD1 (IntAct) [PMID 32814053]; CRLF3 (IntAct) [PMID 32814053]; CTNNB1 (IntAct) [PMID 32814053]; CWC25 (BioGRID) [PMID 33961781]; CWF19L2 (IntAct) [PMID 32814053]; CYP26B1 (IntAct) [PMID 32814053]; DCAF13 (BioGRID) [PMID 33961781]; DCAF8 (IntAct) [PMID 32814053]; DDIT3 (IntAct) [PMID 32814053]; DDX46 (BioGRID) [PMID 33961781]; DES (IntAct) [PMID 32814053]; DNAJA3 (IntAct) [PMID 32814053]; DRG2 (IntAct) [PMID 32814053]; DUSP18 (IntAct) [PMID 32814053]; DVL3 (IntAct) [PMID 32814053].
JPH3 interacts with EED (IntAct) [PMID 32814053]; EEF1A2 (BioGRID) [PMID 33961781]; EGFL8 (IntAct) [PMID 32814053]; EIF3F (IntAct) [PMID 32814053]; ELAPOR1 (IntAct) [PMID 32814053]; EPHB2 (IntAct) [PMID 32814053]; ERCC8 (IntAct) [PMID 32814053]; ESF1 (BioGRID) [PMID 33961781]; ESS2 (IntAct) [PMID 32814053]; ETFRF1 (IntAct) [PMID 32814053]; EXTL2 (IntAct) [PMID 32814053]; FANCG (IntAct) [PMID 32814053]; FASTKD1 (IntAct) [PMID 32814053]; FBXO15 (IntAct) [PMID 32814053]; FYN (IntAct) [PMID 32814053]; GFAP (IntAct) [PMID 32814053]; GGA1 (IntAct) [PMID 32814053]; GJA5 (IntAct) [PMID 32814053]; GMCL2 (IntAct) [PMID 32814053]; GRB10 (IntAct) [PMID 32814053]; GTF2F2 (BioGRID) [PMID 33961781]; H3C13 (IntAct) [PMID 32814053]; H3C14 (IntAct) [PMID 32814053]; H3C15 (IntAct) [PMID 32814053]; HNRNPK (IntAct) [PMID 32814053].
JPH3 interacts with HNRNPU (IntAct) [PMID 32814053]; HSFY1 (IntAct) [PMID 32814053]; HSFY2 (IntAct) [PMID 32814053]; ICA1L (IntAct) [PMID 32814053]; IKBKB (IntAct) [PMID 32814053]; IL22RA1 (IntAct) [PMID 32814053]; IQUB (IntAct) [PMID 32814053]; ITCH (IntAct) [PMID 32814053]; JPH4 (BioGRID) [PMID 33961781]; KCNN4 (BioGRID) [PMID 31461656]; KIAA0408 (IntAct) [PMID 32814053]; KIAA1217 (IntAct) [PMID 32814053]; KRT19 (IntAct) [PMID 32814053]; KRTAP10-8 (IntAct/BioGRID) [PMID 32296183]; LENG8 (IntAct) [PMID 32814053]; LGALS9C (IntAct) [PMID 32814053]; LIMA1 (BioGRID) [PMID 33961781]; LIX1 (IntAct) [PMID 32814053]; LNX1 (IntAct) [PMID 32814053]; LONRF2 (IntAct) [PMID 32814053]; LPIN1 (IntAct) [PMID 32814053]; LSM14B (IntAct) [PMID 32814053]; LZIC (IntAct) [PMID 32814053]; MAGEB3 (IntAct) [PMID 32814053]; MAP9 (BioGRID) [PMID 33961781].
JPH3 interacts with MARCHF10 (IntAct) [PMID 32814053]; MICAL2 (IntAct) [PMID 32814053]; MLC1 (IntAct) [PMID 32814053]; MPND (IntAct) [PMID 32814053]; MPRIP (BioGRID) [PMID 33961781]; MRPL49 (IntAct) [PMID 32814053]; MRTFA (IntAct) [PMID 32814053]; MSRB2 (IntAct) [PMID 32814053]; MTF2 (IntAct) [PMID 32814053]; MYBPHL (IntAct) [PMID 32814053]; MYL11 (IntAct) [PMID 32814053]; MYNN (IntAct) [PMID 32814053]; NAP1L3 (IntAct) [PMID 32814053]; NCBP3 (BioGRID) [PMID 33961781]; NCOA4 (IntAct) [PMID 32814053]; NCOA5 (BioGRID) [PMID 33961781]; NDUFS7 (IntAct) [PMID 32814053]; NKAPD1 (BioGRID) [PMID 33961781]; NME5 (IntAct) [PMID 32814053]; NOL6 (IntAct) [PMID 32814053]; NSMF (IntAct) [PMID 32814053]; NYX (IntAct) [PMID 32814053]; OTUB1 (IntAct) [PMID 32814053]; OTUD7B (IntAct) [PMID 32814053]; OTX1 (IntAct) [PMID 32814053].
JPH3 interacts with PABPC3 (IntAct) [PMID 32814053]; PACRGL (IntAct) [PMID 32814053]; PARP11 (IntAct) [PMID 32814053]; PATZ1 (IntAct) [PMID 32814053]; PBX3 (IntAct) [PMID 32814053]; PCMTD2 (IntAct) [PMID 32814053]; PCSK7 (IntAct) [PMID 32814053]; PDLIM5 (IntAct) [PMID 32814053]; PDPK1 (IntAct) [PMID 32814053]; PER1 (IntAct) [PMID 32814053]; PERP (IntAct) [PMID 32814053]; PHOSPHO2 (IntAct) [PMID 32814053]; PIWIL1 (IntAct) [PMID 32814053]; PLB1 (IntAct) [PMID 32814053]; PLEKHG3 (BioGRID) [PMID 33961781]; PMP22 (IntAct) [PMID 32814053]; PNO1 (IntAct) [PMID 32814053]; PPARA (IntAct) [PMID 32814053]; PPIG (BioGRID) [PMID 33961781]; PPP1CA (IntAct/BioGRID) [PMID 22321011]; PPP1R12A (BioGRID) [PMID 33961781]; PPP1R16A (IntAct) [PMID 32814053]; PPP1R21 (IntAct) [PMID 32814053]; PPP1R9A (BioGRID) [PMID 33961781]; PRPF38A (BioGRID) [PMID 33961781].
JPH3 interacts with PRPF38B (BioGRID) [PMID 33961781]; PSME1 (IntAct) [PMID 32814053]; PTGR1 (IntAct) [PMID 32814053]; RAB35 (IntAct) [PMID 32814053]; RAB38 (IntAct) [PMID 32814053]; RAB3IP (IntAct) [PMID 32814053]; RAI14 (BioGRID) [PMID 33961781]; RASSF1 (IntAct) [PMID 32814053]; RASSF2 (IntAct) [PMID 32814053]; RASSF5 (IntAct) [PMID 32814053]; RASSF8 (IntAct) [PMID 32814053]; RBM11 (IntAct) [PMID 32814053]; RBM15B (BioGRID) [PMID 33961781]; RBM45 (IntAct) [PMID 32814053]; RBMXL1 (BioGRID) [PMID 33961781]; RCHY1 (IntAct) [PMID 32814053]; RHOBTB3 (IntAct) [PMID 32814053]; RNF138 (IntAct) [PMID 32814053]; RP9 (BioGRID) [PMID 33961781]; RPS5 (IntAct) [PMID 32814053]; RRP36 (BioGRID) [PMID 33961781]; RSPH1 (IntAct) [PMID 35914814]; RYR2 (BioGRID) [PMID 31461656]; SAFB2 (BioGRID) [PMID 33961781]; SAMD3 (IntAct) [PMID 32814053].
JPH3 interacts with SCYL3 (IntAct) [PMID 32814053]; SEC61B (BioGRID) [PMID 32788342]; SEM1 (IntAct) [PMID 32814053]; SF3A3 (IntAct) [PMID 32814053]; SFRP4 (IntAct) [PMID 32814053]; SFSWAP (BioGRID) [PMID 33961781]; SKIC8 (IntAct) [PMID 32814053]; SLC44A5 (IntAct) [PMID 32814053]; SLU7 (IntAct) [PMID 32814053]; SMAD3 (IntAct/HPRD) [PMID 15527767, 32814053]; SMARCB1 (IntAct) [PMID 32814053]; SMARCD1 (IntAct) [PMID 32814053]; SMO (IntAct/BioGRID) [PMID 28298427]; SNIP1 (BioGRID) [PMID 33961781]; SNRNP27 (BioGRID) [PMID 33961781]; SNW1 (IntAct) [PMID 32814053]; SOCS4 (IntAct) [PMID 32814053]; SPATA22 (IntAct) [PMID 32814053]; SPATA2L (IntAct) [PMID 32814053]; SPRED1 (IntAct) [PMID 32814053]; SRSF4 (IntAct) [PMID 32814053]; SS18L1 (IntAct) [PMID 32814053]; STAMBP (IntAct) [PMID 32814053]; STK24 (IntAct/BioGRID) [PMID 17353931]; STK3 (IntAct) [PMID 32814053].
JPH3 interacts with SULT4A1 (IntAct) [PMID 32814053]; SVIL (BioGRID) [PMID 33961781]; TAC3 (IntAct) [PMID 32814053]; TASOR2 (IntAct) [PMID 32814053]; TCAP (IntAct) [PMID 32814053]; TCN1 (IntAct) [PMID 32814053]; TJP2 (BioGRID) [PMID 33961781]; TMC6 (IntAct) [PMID 32814053]; TMED10 (IntAct) [PMID 32814053]; TMEM141 (IntAct) [PMID 32814053]; TMEM186 (IntAct) [PMID 32814053]; TMUB1 (IntAct) [PMID 32814053]; TMUB2 (IntAct) [PMID 32814053]; TNFAIP1 (IntAct) [PMID 32814053]; TRAIP (IntAct) [PMID 32814053]; TREX1 (IntAct) [PMID 32814053]; TRIP12 (BioGRID) [PMID 33961781]; TSHR (IntAct/BioGRID) [PMID 28298427]; TTC19 (IntAct) [PMID 32814053]; TUT7 (IntAct) [PMID 32814053]; TXN (IntAct) [PMID 32814053]; UBQLNL (IntAct) [PMID 32814053]; UBTF (BioGRID) [PMID 33961781]; USP10 (IntAct) [PMID 32814053]; USP16 (IntAct) [PMID 32814053].
JPH3 interacts with USP2 (IntAct) [PMID 32814053]; UTP14A (IntAct) [PMID 32814053]; VHL (IntAct) [PMID 32814053]; VPS37A (IntAct) [PMID 32814053]; VSX2 (IntAct) [PMID 32814053]; WDR83 (IntAct) [PMID 32814053]; WWOX (IntAct) [PMID 32814053]; WWP2 (IntAct) [PMID 32814053]; YIPF1 (IntAct) [PMID 32814053]; ZBTB25 (IntAct) [PMID 32814053]; ZC2HC1C (IntAct) [PMID 32814053]; ZFP36 (IntAct) [PMID 32814053]; ZKSCAN3 (IntAct) [PMID 32814053]; ZNF19 (IntAct) [PMID 32814053]; ZNF20 (IntAct) [PMID 32814053]; ZNF232 (IntAct) [PMID 32814053]; ZNF302 (IntAct) [PMID 32814053]; ZNF436 (IntAct) [PMID 32814053]; ZNF500 (IntAct) [PMID 32814053]; ZNF581 (IntAct) [PMID 32814053]; ZNF774 (IntAct) [PMID 32814053]; ZNHIT3 (BioGRID) [PMID 33961781]; ZSCAN9 (IntAct) [PMID 32814053].